late-onset retinal degeneration
Mus musculus, Rat Genome Database disease ontology annotations

A retinal degeneration characterized by autosomal dominant inheritance of night blindness and drusen deposits, progressing to severe central and peripheral degeneration, with choroidal neovascularization and chorioretinal atrophy with onset in the fifth to sixth decade of life that has material basis in heterozygous mutation in the C1QTNF5 gene on chromosome 11q23.

Identifier: DOID:0060869
Synonyms: C1QTNF5-RELATED CONDITION; late-onset retinal degeneration, autosomal dominant; LORD
Parent terms: is a retinal degeneration
Evidence codes: IAGP association of genotype and phenotype; ISO sequence orthology

Genes annotated directly (4):
- C1qtnf5 (C1q and tumor necrosis factor related protein 5): IAGP from MouseDO; ISO from CTD; ISO from OMIM
- Crb1 (crumbs family member 1, photoreceptor morphogenesis associated): IAGP PMID:17234588
- Mfrp (membrane frizzled-related protein): ISO from ClinVar PMID:28492532
- Pla2g5 (phospholipase A2, group V): ISO from ClinVar
